Organism: Homo sapiens
Source: Gene Ontology annotations
Aspect: biological process
Evidence codes: IBA biological aspect of ancestor; IDA direct assay; IEA electronic annotation; TAS traceable author statement

Genes annotated directly (4):
- ACVR1B (activin A receptor type 1B): involved in, TAS PMID:8397373; IEA
- ACVR2A (activin A receptor type 2A): involved in, TAS PMID:1314589; IEA
- ACVR2B (activin A receptor type 2B): involved in, TAS PMID:8161782; IEA
- BMPR2 (bone morphogenetic protein receptor type 2): involved in, IDA PMID:12045205; IEA

Genes annotated directly: involved in, IEA (13):
- TGFBR1 (transforming growth factor beta receptor 1)
- LTBP4 (latent transforming growth factor beta binding protein 4)
- RUNX2 (RUNX family transcription factor 2)
- ACVR1 (activin A receptor type 1)
- LY6G6E (lymphocyte antigen 6 family member G6E (pseudogene))
- BMPR1B (bone morphogenetic protein receptor type 1B)
- ACVR1C (activin A receptor type 1C)
- LTBP1 (latent transforming growth factor beta binding protein 1)
- BMPR1A (bone morphogenetic protein receptor type 1A)
- AMHR2 (anti-Mullerian hormone receptor type 2)
- TGFBR2 (transforming growth factor beta receptor 2)
- ACVRL1 (activin A receptor like type 1)
- GDF5 (growth differentiation factor 5)

Genes annotated directly: involved in, IBA (14):
AKAP4, AKAP11, AKAP3, GDF9, INHBC, GDF10, GDF15, INHBE, INHBB, BMP15, BMP3, INHBA, ECSIT, INHA

Further genes annotated to more specific terms (130):
- GDF7 (growth differentiation factor 7)
- CLDN5 (claudin 5)
- TGFB3 (transforming growth factor beta 3)
- MIR26A1 (microRNA 26a-1)
- WWTR1 (WW domain containing transcription regulator 1)
- BMP8B (bone morphogenetic protein 8b)
- USP9X (ubiquitin specific peptidase 9 X-linked)
- SMAD7 (SMAD family member 7)
- COL1A2 (collagen type I alpha 2 chain)
- LEFTY1 (left-right determination factor 1)
- USP9Y (ubiquitin specific peptidase 9 Y-linked)
- BMP2 (bone morphogenetic protein 2)
- BMP10 (bone morphogenetic protein 10)
- SIRT1 (sirtuin 1)
- BMP6 (bone morphogenetic protein 6)
- FMOD (fibromodulin)
- CHRD (chordin)
- SMAD5 (SMAD family member 5)
- SCUBE3 (signal peptide, CUB domain and EGF like domain containing 3)
- MIR183 (microRNA 183)
- TGFBRAP1 (transforming growth factor beta receptor associated protein 1)
- SMURF1 (SMAD specific E3 ubiquitin protein ligase 1)
- APPL1 (adaptor protein, phosphotyrosine interacting with PH domain and leucine zipper 1)
- SMAD1 (SMAD family member 1)
- MAP3K7 (mitogen-activated protein kinase kinase kinase 7)
- SCX (scleraxis bHLH transcription factor)
- MIR30A (microRNA 30a)
- ZMIZ1 (zinc finger MIZ-type containing 1)
- ZFYVE9 (zinc finger FYVE-type containing 9)
- DAND5 (DAN domain BMP antagonist family member 5)
- BMPER (BMP binding endothelial regulator)
- HIPK2 (homeodomain interacting protein kinase 2)
- STAT3 (signal transducer and activator of transcription 3)
- SKI (SKI proto-oncogene)
- ARRB2 (arrestin beta 2)
- FOXH1 (forkhead box H1)
- AMH (anti-Mullerian hormone)
- SACK1G (scaffolding CK1 anchoring protein G)
- FOS (Fos proto-oncogene, AP-1 transcription factor subunit)
- BMP8A (bone morphogenetic protein 8a)
- HIVEP1 (HIVEP zinc finger 1)
- MIR21 (microRNA 21)
- SCUBE2 (signal peptide, CUB domain and EGF like domain containing 2)
- SLC39A5 (solute carrier family 39 member 5)
- USP15 (ubiquitin specific peptidase 15)
- SMAD4 (SMAD family member 4)
- LTBP3 (latent transforming growth factor beta binding protein 3)
- GCNT2 (glucosaminyl (N-acetyl) transferase 2 (I blood group))
- CREB1 (cAMP responsive element binding protein 1)
- LRRC32 (leucine rich repeat containing 32)
- SMAD3 (SMAD family member 3)
- CFC1B (cryptic, EGF-CFC family member 1B)
- RBPMS (RNA binding protein, mRNA processing factor)
- CRIPTO (cripto, EGF-CFC family member)
- SMAD2 (SMAD family member 2)
- PTPRK (protein tyrosine phosphatase receptor type K)
- PPARG (peroxisome proliferator activated receptor gamma)
- PSG9 (pregnancy specific beta-1-glycoprotein 9)
- RGCC (regulator of cell cycle)
- PXN (paxillin)
- MAP1LC3A (microtubule associated protein 1 light chain 3 alpha)
- CDH5 (cadherin 5)
- MAPK3 (mitogen-activated protein kinase 3)
- PTK2 (protein tyrosine kinase 2)
- WFIKKN2 (WAP, follistatin/kazal, immunoglobulin, kunitz and netrin domain containing 2)
- APPL2 (adaptor protein, phosphotyrosine interacting with PH domain and leucine zipper 2)
- POU5F1 (POU class 5 homeobox 1)
- NFIA (nuclear factor I A)
- CFC1 (cryptic, EGF-CFC family member 1)
- MSTN (myostatin)
- HJV (hemojuvelin BMP co-receptor)
- FERMT2 (FERM domain containing kindlin 2)
- FNTA (farnesyltransferase, CAAX box, subunit alpha)
- RGMA (repulsive guidance molecule BMP co-receptor a)
- MEGF8 (multiple EGF like domains 8)
- HFE (homeostatic iron regulator)
- TGFBR3L (transforming growth factor beta receptor 3 like)
- DAB2 (DAB adaptor protein 2)
- JUN (Jun proto-oncogene, AP-1 transcription factor subunit)
- SCUBE1 (signal peptide, CUB domain and EGF like domain containing 1)
- NOG (noggin)
- DUSP22 (dual specificity phosphatase 22)
- BMP7 (bone morphogenetic protein 7)
- GDF1 (growth differentiation factor 1)
- BMP4 (bone morphogenetic protein 4)
- ZYX (zyxin)
- FURIN (furin, paired basic amino acid cleaving enzyme)
- TGFBR3 (transforming growth factor beta receptor 3)
- GDF2 (growth differentiation factor 2)
- MIR212 (microRNA 212)
- LTBP2 (latent transforming growth factor beta binding protein 2)
- MAGI2 (membrane associated guanylate kinase, WW and PDZ domain containing 2)
- SPI1 (Spi-1 proto-oncogene)
- SRC (SRC proto-oncogene, non-receptor tyrosine kinase)
- CCN3 (cellular communication network factor 3)
- CITED2 (Cbp/p300 interacting transactivator with ED-rich tail 2)
- EID2 (EP300 interacting inhibitor of differentiation 2)
- TGFB2 (transforming growth factor beta 2)
- TGFB1 (transforming growth factor beta 1)
- BECN1 (beclin 1)
- NODAL (nodal growth differentiation factor)
- NLK (nemo like kinase)
- ITGB5 (integrin subunit beta 5)
- GDF11 (growth differentiation factor 11)
- DLX5 (distal-less homeobox 5)
- BMP5 (bone morphogenetic protein 5)
- SMAD6 (SMAD family member 6)
- COL3A1 (collagen type III alpha 1 chain)
- GDF3 (growth differentiation factor 3)
- FSHB (follicle stimulating hormone subunit beta)
- CDKN2B (cyclin dependent kinase inhibitor 2B)
- GDF6 (growth differentiation factor 6)
- HPGD (15-hydroxyprostaglandin dehydrogenase)
- DDX5 (DEAD-box helicase 5)
- SMAD9 (SMAD family member 9)
- ID1 (inhibitor of DNA binding 1)
- CRIPTO3 (cripto, EGF-CFC family member 3)
- PDCD4 (programmed cell death 4)
- TMEM119 (transmembrane protein 119)
- RGMB (repulsive guidance molecule BMP co-receptor b)
- DLX3 (distal-less homeobox 3)
- SOSTDC1 (sclerostin domain containing 1)
- ATF2 (activating transcription factor 2)
- ADAM9 (ADAM metallopeptidase domain 9)
- LEFTY2 (left-right determination factor 2)
- CITED1 (Cbp/p300 interacting transactivator with ED-rich tail 1)
- TMEM100 (transmembrane protein 100)
- PARP1 (poly(ADP-ribose) polymerase 1)
- WFIKKN1 (WAP, follistatin/kazal, immunoglobulin, kunitz and netrin domain containing 1)
- ENG (endoglin)

GO term: cell surface receptor protein serine/threonine kinase signaling pathway
The series of molecular signals initiated by an extracellular ligand binding to a receptor on the surface of the target cell where the receptor possesses serine/threonine kinase activity, and ending with the regulation of a downstream cellular process, e.g. transcription.
Identifier: GO:0007178
Synonyms: transmembrane receptor protein serine/threonine kinase signalling pathway
Parent terms: is a enzyme-linked receptor protein signaling pathway
Child terms with annotated genes: SMAD protein signal transduction (21); transforming growth factor beta receptor superfamily signaling pathway (142); anti-Mullerian hormone receptor signaling pathway (5)
